Organism: Mus musculus
Source: Enrichr library KOMP2 Mouse Phenotypes 2022
Set type: genes associated with a phenotype
Resource: https://www.mousephenotype.org/

Genes (441):
A2ml1, Aadac, Abcg8, Abhd17c, Abtb1, Acad10, Ace2, Acoxl, Adamts1, Adarb2, Adk, Adrb2, Afap1l2, Afdn, Agpat5, Aif1l, Aim2, Ak7, Akap13, Alkbh1, Aloxe3, Amelx, Amtn, Anxa1, Ap4e1,
Apbb1ip, Apcdd1, Apobec1, Arg2, Arhgef2, Arid1b, Arl16, Asb1, Asb4, Asb7, Ascl5, Bnc1, Asic3, Atf2, Atp1a1, Baz2a, Bbs12, Bcl2l12, Bdp1, Bicdl1, Bicdl2, Bloc1s6, Bnip5, Brwd1, Btbd16,
Btbd17, Btbd18, Btbd7, C1ql2, C1qtnf1, Cacna1c, Cacna1i, Cacna2d1, Cacna2d2, Cactin, Calb1, Camk1d, Camk4, Cand1, Card11, Casp14, Ccdc198, Ccl28, Ccn3, Ccno, Ccr3, Ccr6, Cd27, Cd38, Cd5,
Cdca7l, Cdh11, Cdkl2, Cdkn1a, Celsr1, Cep76, Cer1, Cfap161, Cfd, Champ1, Chd5, Chd6, Chmp2b, Chst2, Chsy1, Chuk, Churc1, Ciao2b, Cimap1b, Clasp1, Clcnkb, Cln8, Clnk, Clrn1, Cnr2,
Cog5, Col27a1, Cpne5, Crlf2, Crmp1, Csmd3, Csnk2a2, Cst6, Cul5, Cul9, Cwc22, Cxadr, Cxcr4, Cyb561d2, Dact2, Dcaf8, Dennd10, Dennd5b, Dgcr2, Dhcr7, Disc1, Disp3, Dnajc15, Dnase1l2, Dnase1l3,
Dnmbp, Duox2, Dusp8, Ebf1, Ebf2, Eif2a, Eif2ak2, Eif2d, Eif2s1, Eif2s2, Eme1, Epha3, Epha6, Ephb1, Eppin, Erg, Erlin1, Etnk1, Evc2, Extl3, Eya2, Fa2h, Fah, Fam124a, Fam161b,
Fam167a, Fam185a, Fam53a, Fam81a, Fbxl3, Fbxo25, Fbxw9, Fcrla, Fdx2, Fer, Fgd5, Fgf14, Fgf20, Fhip2b, Fkbp11, Flt3, Fmo3, Fmo5, Fsd2, G2e3, Gabra5, Galnt13, Gapvd1, Garem1, Gdf6,
Gdpd5, Gjb4, Gna15, Gnai1, Gnptab, Golph3, Gp2, Gpatch3, Gpc1, Gpr83, Grik3, Grik5, Gsg1l, Gstm4, Gsr, Hacd3, Hddc3, Helq, Hif1an, Hs3st3b1, Hsd17b4, Ica1, Idh3g, Ift70b, Iglon5,
Il17a, Il17rc, Il2ra, Il9, Ilrun, Inpp5j, Ipo7, Irf4, Itk, Itpr3, Jak3, Katnal1, Kbtbd11, Kcna10, Kcnh8, Kcnn4, Kcnt1, Kif13a, Kif16b, Klhl1, Klk8, Klrk1, Krt72, Krtap7-1, Larp1,
Lemd2, Lgi3, Lgr6, Lhx5, Lipt1, Lmod3, Lox, Lrrc17, Lrrc8c, Lrrtm2, Luc7l, Maf, Malrd1, Mapkapk3, Marchf3, Mark4, Marveld3, Mb21d2, Mboat2, Mc5r, Mcidas, Med28, Mei4, Meis3, Metrn,
Mettl14, Mgat4d, Mgst2, Mid1, Mid2, Mllt10, Mmab, Mmp2, Mmp20, Mogat2, Mpig6b, Mpv17l2, Msi2, Mtap, Myct1, Naa10, Naa50, Nalcn, Nav1, Ncf1, Ncoa2, Nemp1, Nemp2, Neurl4, Nfil3,
Nhsl2, Niban1, Nnmt, Nol3, Nos3, Nsa2, Nsmce1, Nt5e, Nthl1, Ntn4, Nub1, Nucb1, Nuggc, Nup155, Odaph, Id3, Otulin, Pabpc5, Padi4, Pals2, Pcgf2, Pdcd6ip, Pdcd7, Pde5a, Pdha2,
Pdik1l, Pdk2, Pdlim7, Peli1, Pglyrp4, Phactr1, Pi16, Pign, Pja2, Pknox2, Plaat3, Plcb1, Plcb2, Plce1, Pld4, Plxna4, Plxnc1, Pnpla5, Podxl2, Pole2, Polq, Pomc, Ppia, Ppm1n, Ppp2r5c,
Prdm13, Prdm8, Prkab1, Proser2, Prss21, Prss33, Prss35, Prss48, Prss55, Psca, Psd, Psmb11, Pspc1, Pstpip1, Ptchd1, Ptgis, Ptp4a3, Pum1, Rac1, Radil, Rbbp4, Rbm22, Reln, Retreg2, Rffl,
Rfk, Rgl1, Rnase11, Rnase12, Rnase13, Rnd2, Rnf10, Rnf168, Rnf223, Rnf5, Rnft2, Ror1, Rpe, Rpl12, Rps19bp1, Rtn4rl2, Rttn, Rufy4, Ryk, S100a3, Sack1b, Sacs, Cd36, Scg5, Serpinb10,
Serpinf1, Shld1, Six1, Slc11a1, Slc12a5, Slc26a9, Slc29a3, Slc37a2, Slc3a1, Slc51b, Slc9b1, Slit2, Smg6, Sox14, Sphk1, Spink13, Spo11, Spred1, Spred2, Sptan1, Spz1, Srd5a2, Ssr1, Sstr2, St8sia6,
Stag1, Stim1, Sugp1, Sun5, Tbx3, Tcf21, Thbs2, Timm13, Tiparp, Tle3, Tle4, Tmc7, Tmcc2, Tmem248, Tmem278, Tmem45a, Tnfaip8l1, Tnn, Top2b, Tph2, Trappc1, Trappc2l, Tspan32, Ube2f, Ube2n,
Ubqln4, Ubtf, Ulk3, Vcan, Vldlr, Vrk3, Wdfy3, Wipi1, Wnt2b, Xpo5, Zbed4, Zbtb16, Zc3h8, Zfand6, Zfat, Zkscan7

Gene list: Abnormal Spleen Morphology (MP:0000689)
